Organism: Mus musculus
Source: miEAA, miRBase Seed family mature

microRNAs (1):
mmu-miR-7049-3p

microRNA set: GCAGCCC
